Organism: Homo sapiens
Source: DisGeNET, curated associations
Class: Disease or Syndrome

Associated genes (8):
- IL5 (interleukin 5): score 0.60; CTD; 2 papers
- RAG2 (recombination activating 2): score 0.41; CTD; 1 papers
- GATA3 (GATA binding protein 3): score 0.33; CTD; 1 papers
- TLR4 (toll like receptor 4): score 0.32; CTD; 1 papers
- TLR2 (toll like receptor 2): score 0.31; CTD; 1 papers
- IL6ST (interleukin 6 cytokine family signal transducer): score 0.30; GENOMICS_ENGLAND; 1 papers
- MYD88 (MYD88 innate immune signal transduction adaptor): score 0.30; CTD; 1 papers
- SHARPIN (SHANK associated RH domain interactor): score 0.30; CTD; 1 papers

Disease: Eosinophilia
UMLS: C0014457
